# Human papillomavirus type 52 early protein (gene: E1)

Organism: Homo sapiens
Source: Enrichr library Virus-Host PPI P-HIPSTer 2020
Set type: human proteins that interact, or are predicted to interact, with a virus or viral protein
Resource: http://phipster.org/

Genes (26):
- ATM (ATM serine/threonine kinase)
- CD8A (CD8 subunit alpha)
- CDK2 (cyclin dependent kinase 2)
- CSNK2A1 (casein kinase 2 alpha 1)
- ELAVL1 (ELAV like RNA binding protein 1)
- ESR1 (estrogen receptor 1)
- GRB2 (growth factor receptor bound protein 2)
- MDM2 (MDM2 proto-oncogene)
- NPM1 (nucleophosmin 1)
- SFN (stratifin)
- SIRT1 (sirtuin 1)
- SQSTM1 (sequestosome 1)
- SRC (SRC proto-oncogene, non-receptor tyrosine kinase)
- STAT1 (signal transducer and activator of transcription 1)
- STAT3 (signal transducer and activator of transcription 3)
- TAP2 (transporter 2, ATP binding cassette subfamily B member)
- TERF2 (telomeric repeat binding factor 2)
- TK1 (thymidine kinase 1)
- VCAM1 (vascular cell adhesion molecule 1)
- VCP (valosin containing protein)
- YWHAB (tyrosine 3-monooxygenase/tryptophan 5-monooxygenase activation protein beta)
- YWHAE (tyrosine 3-monooxygenase/tryptophan 5-monooxygenase activation protein epsilon)
- YWHAG (tyrosine 3-monooxygenase/tryptophan 5-monooxygenase activation protein gamma)
- YWHAH (tyrosine 3-monooxygenase/tryptophan 5-monooxygenase activation protein eta)
- YWHAQ (tyrosine 3-monooxygenase/tryptophan 5-monooxygenase activation protein theta)
- YWHAZ (tyrosine 3-monooxygenase/tryptophan 5-monooxygenase activation protein zeta)
